G39188ZX
Homo sapiens, Enrichr library GlyGen Glycosylated Proteins 2022

Set type: proteins carrying a glycan
Resource: https://www.glygen.org/

Genes (301):
CFI, PTPRK, LRPAP1, ITGA6, ASPH, UGT1A6, CRTAP, HSP90B1, MXRA5, TOR1AIP1, ATP6AP1, CNPY3, ERLIN2, CPVL, TFRC, MFGE8, BST1, PLBD2, CLPTM1L, ITIH4, PPIC, HLA-DRA, UGGT1, COL11A1, KERA,
NCAM2, AOC3, ACP2, C4A, HYOU1, RPN2, PGAP3, TSPAN3, NCAN, EPX, ANPEP, F8, HLA-DPB1, COL1A2, ST14, PLA2G15, TSPAN1, STT3B, DSC2, PON2, OGFOD3, ZG16B, MERTK, ECM1, SERPINH1,
ELAPOR1, TNC, GAA, TMEM131, DAG1, SYPL1, HSPG2, COL5A2, LGALS3BP, PIP, EGFR, ERO1A, TPSB2, FBN2, ERBB2, ACE2, CTSC, H6PD, CTSF, SIRPB1, COL5A1, P4HA1, RCN1, CALR, LPO,
LAMP1, TXNDC11, CTSD, C3, ITGA1, SSR2, PLXNB2, SCPEP1, ITGA5, C4B, PLBD1, CD109, UGT1A3, EFNA5, ATRAID, MPO, ERLIN1, UGT1A10, PLXNC1, PLOD3, RPN1, PLOD2, EPCAM, FKBP10, PRCP,
NCEH1, SIRPA, ENTPD2, TACSTD2, MAN2B2, MAN2B1, POGLUT3, PIGT, TMED9, POGLUT1, ASAH1, OS9, ACP3, COL1A1, OSTM1, MINPP1, APOB, HERC2, SERPINA3, CD2, NCSTN, TMX3, GGH, CERS2, TF,
BCAM, CILP, EFNA1, PTGS2, PLOD1, COL6A3, BTD, SPPL2A, ERAP1, LAMA5, LGMN, GLA, UGT1A4, ITGAM, SIGLEC7, POMK, IFI30, MIA3, ITGB5, SLC1A5, LRP1B, CALU, SLC44A1, CERS6, AZGP1,
TWSG1, ENTPD5, HGSNAT, EMC10, CEACAM1, ADAM17, CGA, FUCA1, LRP1, ADAM10, POGLUT2, TMEM106B, P3H1, ARSA, ITPR1, IFNG, GLB1, TMEM245, SARS1, PIGR, NOMO2, ALCAM, NAGLU, TOR1B, AGA,
NUP210, IGF2R, IL4I1, SIAE, WFDC2, LAMB1, UGT1A7, GUSB, FBN3, ICAM3, FBN1, UMOD, CLU, VWF, STS, JCHAIN, LAMP2, SIGLEC8, DCN, PTTG1IP, NFASC, PLD3, CD74, PLG, NAAA,
GPNMB, APMAP, IKBIP, CEACAM8, COLGALT2, TMED4, LTF, COL6A1, CD14, NPTN, CD4, MPZL2, PCYOX1, PPT1, NRCAM, MFAP4, BACE1, BSG, CTSL, TRAF3IP2, COL12A1, TMEM87A, SLC4A5, POSTN, COLGALT1,
STIM1, CLPTM1, LMF2, NAGA, M6PR, HEXA, CLN5, CTSA, CREG1, ITGAV, VTCN1, THBS3, MUC5B, VASN, CPD, SSR1, GALNS, TINAGL1, TG, ITGB6, UGT1A9, TPP1, FKBP9, RNASET2, PSAP,
GNS, SCGB2A2, TPSAB1, UGT1A5, SIL1, PTPRC, PLAT, MAGEA2, AOC2, F11R, CEACAM5, CERS4, SORL1, SIGLEC5, ARSB, NOMO1, C2, BSCL2, CRELD2, DPY19L4, ATRN, A2ML1, THBS1, SUCO, ITGA2,
ITGB1, ADAM9, NOMO3, SUN2, LIPA, DPP7, HEXB, WFS1, SEL1L, PXDN, CD47, COL6A2, LMBRD1, LAMC1, HPX, AMIGO2, SUMF1, REN, SULF1, COL3A1, ERAP2, UGT1A8, UGT8, UGT1A1, CTSZ,
PRKCSH
